fourth ventricle development (GO:0021592)
Mus musculus, miEAA, GO Annotations indirect mature

microRNAs (10):
mmu-miR-200a-3p, mmu-miR-301b-3p, mmu-miR-141-3p, mmu-miR-674-5p, mmu-miR-3473d, mmu-miR-340-5p, mmu-miR-668-3p, mmu-miR-24-3p, mmu-miR-30e-5p, mmu-miR-223-3p
